Set: small ribosomal subunit rRNA binding
Species: Homo sapiens
Database: Harmonizome dataset GO Molecular Function Annotations 2023
Description: Interacting selectively and non-covalently with the small ribosomal subunit RNA (SSU rRNA), a constituent of the small ribosomal subunit. In S. cerevisiae, this is the 18S rRNA. (Gene Ontology, GO_0070181)
Link: http://amigo.geneontology.org/amigo/term/GO:0070181
Set type: molecular function
Association: gene-molecular function associations from curated gene annotations
Measurement: association by literature curation

Genes (10):
- CIRBP (cold inducible RNA binding protein)
- MAP3K20 (mitogen-activated protein kinase kinase kinase 20)
- MRPS11 (mitochondrial ribosomal protein S11)
- MRPS18A (mitochondrial ribosomal protein S18A)
- MRPS18C (mitochondrial ribosomal protein S18C)
- MRPS6 (mitochondrial ribosomal protein S6)
- RPS13 (ribosomal protein S13)
- RPS14 (ribosomal protein S14)
- RPS3 (ribosomal protein S3)
- UTP23 (UTP23 small subunit processome component)
